Organism: Saccharomyces cerevisiae
Source: YeastEnrichr
Each entry lists genes whose proteins contain a domain or belong to a family.

2-Hacid dh C: SER3, FDH1, GOR1, FDH2, SER33
ABC trans N: PDR5, PDR15, PDR12, PDR10, SNQ2
Alpha-amylase: IMA1, MAL12, IMA4, GLC3, IMA5, IMA2, IMA3, MAL32
Arf: ARF2, ARF3, CIN4, ARF1, ARL3, SAR1, ARL1
ArfGap: GCS1, GLO3, GTS1, SPS18, AGE2, AGE1
Arrestin C: CSR2, RIM8, ALY1, ALY2, ROG3, ART5, ROD1
Arrestin N: SPO23, RIM8, ALY2, ROG3, ROD1
Asparaginase: ASP3-2, ASP3-1, ASP3-4, ASP3-3, ASP1
BAH: SIR3, ORC1, RSC1, RSC2, SNT2
Biotin carb C: ACC1, PYC2, PYC1, DUR1, HFA1
Biotin carb N: ACC1, PYC2, PYC1, DUR1, HFA1
Biotin lipoyl: ACC1, LAT1, PYC2, PYC1, DUR1, PDX1, KGD2, HFA1
Brix: IMP4, BRX1, SSF1, SSF2, RPF1, RPF2
CPSase L D2: ACC1, PYC2, CPA2, PYC1, DUR1, URA2, HFA1
CRAL TRIO: CSR1, SEC14, PDR17, PDR16, SFH5
CTP transf like: CAB4, PCT1, NMA1, ECT1, NMA2, POF1
Cation ATPase N: ENA1, PMA2, PMA1, ENA2, ENA5, PMR1, PMC1
Clat adaptor s: APS3, APS1, APS2, RET2, RET3, APM1
Cyclin C: CLB6, CLB5, CLB4, CLB3, CLB2, CLB1
Cys Met Meta PP: STR3, STR2, CYS3, MET17, IRC7
Cyt-b5: IRC21, DAP1, SCS7, CYB5, CYB2, OLE1
DEP: RGD2, ROM1, ROM2, IML1, SST2
DSPc: CDC14, TEP1, MSG5, SDP1, PPS1, YVH1
DnaJ C: SCJ1, SIS1, YDJ1, MDJ1, APJ1, XDJ1
DnaJ CXXCXGXG: SCJ1, YDJ1, MDJ1, APJ1, XDJ1
EF-hand 7: SAL1, CNB1, MLC1, CMD1, FRQ1, CDC31
EFG C: RIA1, MEF1, MEF2, GUF1, EFT1, SNU114, EFT2
ENTH: ENT1, ENT2, ENT3, ENT4, ENT5
Enolase C: ENO1, ENO2, ERR1, ERR2, ERR3
Enolase N: ENO1, ENO2, ERR1, ERR2, ERR3
F-box-like: MET30, UFO1, DAS1, CDC4, SKP2
FAD binding 6: MCR1, AIM33, CBR1, YHB1, CYC2, PGA3
FAD binding 8: AIM14, FRE1, FRE3, FRE2, FRE5, FRE4, FRE7, FRE6
FYVE: PIB1, FAB1, VPS27, PIB2, PEP7
GATase: CPA1, URA8, URA7, HIS7, TRP3, ABZ1, URA2, GUA1
GRAM: MDR1, YSP2, LAM4, ATG26, LAM6, LAM5
GST C: GTT1, TEF4, GTT2, CAM1, URE2
GTP EFTU D3: HBS1, SUP35, TEF2, TEF1, TUF1
Glutaredoxin: GRX1, GRX3, GRX2, GRX5, GRX4, GRX7, GRX6, GRX8
Glyco hydro 72: GAS1, GAS3, GAS2, GAS5, GAS4

Collection: Pfam Domains 2019
